Organism: Danio rerio
Source: Gene Ontology annotations
Aspect: molecular function
Evidence codes: IBA biological aspect of ancestor; IEA electronic annotation; ISS sequence or structural similarity

Genes annotated directly (1):
- gdpgp1: enables, IEA; ISS; IBA

GO term: GDP-D-glucose phosphorylase activity
Catalysis of the reaction: GDP-alpha-D-glucose + phosphate = alpha-D-glucose-1-phosphate + GDP.
Identifier: GO:0080048
Synonyms: GDP:glucose-1-phosphate guanyltransferase activity; glucose-1-phosphate guanylyltransferase (GDP) activity
Parent terms: is a guanylyltransferase activity
